CCNT2 (cyclin T2) (part 1 of 2)
Homo sapiens, TFLink, small- and large-scale evidence

Targets (8360):
CRK IL11RA TEAD4 CCDC82 TOP6BL FHIP2B PIGH CASS4 CLIC1 KIFC1 ADM TMEM50B NAP1L1 TOR1AIP2 SEC22A PLBD2 TSPOAP1 TEX2 MAMDC4 LRCH4 SGO1 ZSCAN31 EFHC2 ZSCAN32 ICE1
PHLPP1 SSX2IP USP3 CLDN6 GLTP FAM162B HOXB9 RFC3 CYP46A1 PABPN1 SHBG LOC102724159 ACTB STAU2 NGRN MEIS2 SLC4A8 SELENOM TRIM8 NAE1 TFB1M ARMC9 PER1 CCDC127 THAP5
SYNJ1 ATL3 HMOX2 LONRF1 NEK3 STX1A AARSD1 SESN1 ARFGEF2 HDHD2 LUC7L2 PPP1R16B ATP2B4 TPRA1 ADAT2 HMX3 FAM174C CNOT7 RAB3GAP2 RNMT MRPL11 WDR73 PPP1R26 JMJD1C EPC1
DHODH KIF5B ZNF473 ARMH4 ADA C4orf36 RC3H1 ADPRS PLD3 ABCB8 CSNK1E ANKRD45 MASP1 RPS6KA4 H2AC25 NUP160 JOSD1 USP38 R3HDM4 UFSP2 SOHLH2 EMC3 BAG2 MRRF PEAK3
GLS EPHB2 RSPH3 RNF8 RASSF7 PRELID2 PIAS4 RLF DCUN1D4 TXNDC5 TECPR1 TSSK3 ZFP62 PRMT3 LYRM4 TTK MPI CDC42BPA TM7SF3 SECISBP2L CENPBD1P SLC49A3 IL17RD OXTR OLFM2
ESAM ATP11B GSDMD DOCK9 TLE6 NDUFS7 SIRT7 SFT2D3 LRP2BP PTAR1 MCM10 TSEN15 EXOSC3 ETF1 RAB21 FGF9 C15orf40 MOCS2 HNRNPUL2 PTPMT1 SMAD7 CDK13 TK2 TATDN2 CYP39A1
RCC1L AIRIM PKIG RNF115 PC GALNT7 FRAT2 TMEM198 SLC39A14 C1orf50 ARHGEF10 ZFP82 ANAPC16 NIBAN1 CETN2 YEATS2 NRIP3 PDE11A DRAM2 ZNF354B SCN1B PPP1R14C ISL2 GIT1 PCYT2
ALDH3B1 PARPBP ZDHHC16 ZFYVE16 TNS1 CUL7 ATF1 RAB5IF LRIG1 SLC2A9 GUK1 GLB1 IKZF3 MICU2 PKD1L2 FHL3 C8orf33 MUC1 COPS3 DYRK2 SLC35E1 PRPF3 ZNF598 NCAPG2 PTEN
SBNO2 PPP1R15B BRMS1 LYPLAL1 IRAK4 SLC45A4 KLHDC1 DCXR BMI1 APAF1 STXBP5 RRAGA SLC7A8 DHDDS B4GALT7 COXFA4L3 FCHO1 WASHC4 TGIF2 PSMD2 RAB10 UQCRC1 SPRED3 STX6 ATG12
HEMGN RMDN3 CTSB PREX1 SLC71A2 ZNF593 AP1AR GLUD2 CAPZA1 ZNF804A WDTC1 ECSIT CD58 SCD THOC1 SEC22C DHX35 TTC38 FBRS CLTC NOC4L BCR PPP1R15A H3-3A FANCB
WNT1 XRN1 ABL1 TAF8 SPATA20 PCBP4 ZNF70 TBKBP1 PPP2R5A KDM3B LTBR SORBS1 ATG5 R3HCC1 NCDN GDAP1 U2SURP SFR1 MOSMO FBXW11 ATAD3B PURB RAD52 IBTK DBN1
RCSD1 CCNJ MBTD1 SERPINH1 CACTIN NCS1 KLF7 P4HTM CHRNB2 HK1 FBLN2 ANKRD13B MIDN MAP2K4 RAB11A CYP2E1 UBE2O SLC25A12 SAYSD1 ARRB1 ELMO1 KDM1B C2orf68 LCP1 MEF2C
JSRP1 NEURL2 PSIP1 ZCRB1 SEC14L1 CDC37 VASP COMMD10 CDKL1 ATP1A1 BORCS8 LMNA ZNF526 UBE2H EIF5 RAG1 CTBP1 MAP3K12 CEBPE HFM1 CLK1 RPRD1A SP5 CEP20 NRSN2
SPRED2 TRIM66 CISD3 MAT2A NPHP4 ACOT13 CLIP1 AMH SERF2 SLC39A6 PHKA2 ADCY9 RAB11FIP1 GRHPR SNAI3 MTCP1 CLCC1 B3GNT2 FAM161B ZNF7 TRMT6 RTN3 GFOD1 ATG2A RNF19B
FBXO4 CARM1 ATXN7L3B EBF4 C6orf89 NPIPB2 STEAP1B CHD3 FOXK2 DIS3L RPS6KB2 NXF1 DISP2 SEPTIN2 UROD SPTBN4 TMEM9 PLSCR2 SYMPK MEX3B YIPF6 SLX9 MRPS24 GUSB DESI1
HINFP RBM12B RAB3IL1 SRSF3 CFAP298 GATAD2A H2AC11 C3orf80 CTR9 SDHB PLEKHA1 WDR26 KMT2A ECE1 APOM LTBP3 PARP1 ARRB2 MAST1 C9orf85 PDXDC1 ANTXR2 SLC25A37 SLC68A1 SUGCT
RPS19 SPOUT1 UBE2L3 TSPAN3 RASGRP4 PMEPA1 MED23 ATG14 GPRC5C GLCE DYNLT1 REEP3 UTP25 CHMP4B P3H1 POMGNT1 CEBPD ZSWIM9 INIP C6orf62 ZNF358 PCTP SIN3B BLOC1S5 MND1
SLC66A3 ETNK2 PCGF3 DLD ACVR1B TRAJ40 AP4B1 PDIK1L DNAI7 RDH14 TTC17 AGPAT2 TBL3 PSAP PCF11 MYSM1 HMGXB3 CGRRF1 NANS RNF144A ZDHHC5 UPF3A TMCC1 TIPIN ABCA2
EIF4H ARFGAP1 ZMYM6 BCAT2 ELOA SCUBE1 AK7 ZBTB12 CCT5 HMG20A NAPRT AAK1 TXNDC16 RPLP2 BPNT2 URGCP-MRPS24 GNL2 KIAA0319 RNF34 EZH2 RRAS SNAP47 ATP5F1E TMEM248 OXR1
SGTA SYNC ZC2HC1C TRIB1 SFXN4 SP3 CMTM4 DPP9 EXD3 HSD17B1 ACSF2 SHISA8 CASP2 RHOBTB3 CHST14 CLPP CREBRF ZBTB46 ACY1 ELOF1 PDE2A TNFSF12 RHOQ NUDT3 SPC24
IL10RB ISCA1 EGLN3 SLC11A2 CARNMT1 ACSF3 MTRFR CSNK2B RPL28 PPP4R2 RIC8A FBXL17 NR3C1 NME4 ZNF852 CENPI PARP3 TENT5B CELA2B H3C1 COL15A1 PTPN21 MYH9 CUTC ZBTB4
FAU FKBP10 SENP2 SEMA4C PELI2 AP1S1 MEX3A DAZAP1 DCUN1D1 RNF44 SERINC5 MARK2 ANO8 PREP PLEKHG2 VIPR1 FBXO25 CHEK1 AP1S2 CUX1 TUBGCP5 TFDP2 MTHFR FBXL20 NSUN6
LIMK2 E2F5 F8 SPMIP8 ART4 EDRF1 GXYLT1 AZIN1 SOAT1 GPCPD1 MARK3 MEST SIPA1L1 MRPL54 GMNN CPNE2 UBR5 PCBP3 GSR ARHGAP45 TBC1D10B CDK5 CDH15 NTHL1 IL17RB
CFAP43 RPS15 RNF40 CENPB PSPH ULBP1 NR2F2 SIAH2 COX10 GNAQ RNF207 MRTO4 HDAC1 PGAM5 MAD2L1BP SENP5 MOB4 PGD G2E3 VPS53 IDH3G FZD4 QPCTL CEP126 CPZ
CCHCR1 ATF7IP2 PLIN3 PPARD COPS7B OTUD1 ZNF18 SAAL1 XKR9 RAB11B PEPD DNAJC13 VRK3 ADAM10 EIF4A3 C19orf67 RBM18 UBAC1 ACAD9 KCNJ4 SLC25A16 C11orf24 CFAP97D1 DTWD2 CCNE1
QSER1 ZNF385A PTGES3L RPL14 AIFM2 SCAF4 ZNF774 RHEBL1 MRPL30 GTF2E2 ZSCAN21 AVPI1 TCFL5 SMIM7 PDCD5 KIF18A CDYL ENDOV TPRG1L TMEM170B RNF220 ZNF621 ENC1 IST1 MRPL12
FEM1B MSH4 HAX1 ZNF554 NSL1 PIK3R2 SLC39A3 SPCS2 BCKDHB DAGLB ONECUT2 XXYLT1 MAST4 IFT80 VILL STXBP1 API5 DDHD2 PNPLA7 SMYD5 MEF2D GHITM ADGRV1 UBXN6 CDK5RAP3
ABHD17B DGAT1 CNOT12 DTWD1 SDC1 GEMIN8 TNIP2 KLF10 CFAP58 RAD9A HPCAL1 ST3GAL4 CABLES2 TEKTIP1 DMWD GPSM2 ZBED4 CAPRIN2 REEP6 MAP3K4 USP15 MYL12A TMEM242 GYS1 ZFP41
RAI1 PGP SREBF1 STAG2 TMC4 PPP3R1 SCAF8 LRRC63 TNFAIP8 GINM1 BMP8B COX19 USP21 TBC1D24 AVEN CD72 PBX1 UTP18 NPTXR CBX1 ATP6V1H TMEM38A ODR4 GEN1 GID8
GDI1 MSX1 ART5 EEIG1 ARHGEF2 JARID2 RFX2 PTP4A2 XRCC3 MYO18B PLXNB1 CDKL5 NCBP2AS2 SLC67A1 ISCA2 SLC2A10 SRRM5 AQP8 LBX2 STK11 ARID3A RAB12 ARHGAP26 GNB2 VIM
ACAA1 PPP1R14B GOLGA3 GNG5 LIN7B ARRDC3 TXNRD1 SIAE OLA1 DLG5 TMEM80 CD82 CACNB3 ZNF43 OAZ3 RFFL CHD2 MAFK SNX12 TRIM32 EIF1 ZNF3 TMEM11 TRIP4 NCOR1
ACSL6 FADS2 C2orf76 CAT CAMK1 ARL8A H2AC6 ANO10 DDOST YPEL5 TIMMDC1 SEC14L5 THRB SLAIN2 MAOA SMARCA4 H2BC12 DNMT1 PLCG1 FAM53A ZNF584 ATG16L2 CXorf58 ANKEF1 HNRNPL
HNRNPA1 PTK2B ASMTL COL4A2 NIBAN2 LRPPRC RRN3 AGO4 KAT5 ASAP2 ARL3 ESS2 MNT GNPTAB RPP21 PUM2 HOATZ NFE2 EDEM1 GOSR2 GALNT4 PROS1 HDAC11 ZNF26 KLF11
TLCD4 WDFY1 PEX10 UBXN2A STRIP2 ZSCAN25 WAPL GLCCI1 DERPC GAREM2 UBXN7 GRK3 LIN54 FOSL1 YPEL4 ANKMY2 KREMEN2 ZNF75A PARL LAPTM4A ACAT1 C14orf93 WDSUB1 FBH1 NFAT5
ACER3 DCUN1D3 TRAJ22 RIOX2 GRK5 SUB1 NMUR1 KLHL21 ZNF212 AP3B1 SOCS4 APPL2 SYT17 YAF2 CCDC110 LARP1B FAM78A STAP2 RAB8B COG8 C19orf12 RPIA ABTB1 TAMM41 EEIG2
LRP2 PAQR9 FAM78B RPS24 GLRX3 PAFAH1B2 DALRD3 ASCC1 RRM2 RNF149 ADAMTS6 ZNF347 DEK TCEANC2 MBD3 MYCL MST1R ENO1 NIPSNAP3B SMIM29 TBC1D10A STX3 SUPT3H SPATA2L ZNF343
SANBR PRR16 CAV2 GCNT1 ZNF235 GNMT ADAMTSL4 PRELID3B METTL26 DOHH CAB39L COPS8 RBMX2 EGR3 PFKFB1 SMG7 TSR3 JAG2 FUBP1 THAP6 TMEM17 DVL2 ASB3 DACT3 MIEF2
G3BP1 CCDC40 SH3GLB2 POLB CNTRL FSAF1 ZFP36L1 CCDC117 STK17A PEMT OXSR1 TDRD7 NET1 TXNDC12 ARHGEF37 ANKRD39 SPACA9 STOX1 UGP2 PITRM1 OAT YLPM1 CRYBG1 ALDOA CDK12
ZDHHC7 TXNL1 ITPRIP TIGD4 DIP2B DGAT2 RAB30 TRADD PKP2 DPH5 EIF3A PNPLA8 SIDT2 EXOC1 PPIC SEPTIN7 FOXO3 USP32 PSMD5 RELL1 ACTR3B MME HCN3 MDN1 BRF1
AP5Z1 KLHL24 CS ZNF76 PWWP2A MAP3K5 NCAPG SLC12A7 ZNF784 PRKCH FLYWCH1 ABR IRX5 TIMM13 BAG5 C8orf82 IPO5 PASK BRPF3 CLUH CLMB ZBED11 EIF4A1 CPSF3 C17orf100
CUL9 NUDT9 GM2A DENND4B RALBP1 ADAM8 MTCL1 WDR70 SYCE2 PXN POMK UBE2D3 TRIP13 SETDB2 FANCC ADAMTSL5 FBXO28 PIK3CD DPY19L4 ZSWIM4 PTGES3 PKNOX1 TSPAN4 SH2D2A DUT
YOD1 JUN NABP2 MPC2 GPAM SRM TMEM68 PHC3 TBCE MKRN2 NIP7 FBXO31 CELF6 GOLGA5 SACS CHCHD2 SLC5A3 CCT6B SCAF1 SMARCC1 DNAAF5 KEL FAM114A2 HES1 G0S2
NUDT4B PMEL MLH1 REPIN1 CELF4 SH3TC1 AFMID LMCD1 ZC3H12C GDF2 UQCC5 CLCN7 UBTF NOP53 AMFR SAMD3 FMNL3 TBC1D16 KDM5B SUN1 WDR5 PLSCR3 ARL14EP KTN1 PLEKHA2
FAN1 OSBPL11 TUT4 YAP1 KDM6B PTBP1 GDE1 LZTR1 POR DMXL2 CCDC6 APBA3 ALG2 SLC12A2 PCGF2 ATP5F1A BRD2 IQANK1 ID2 FAM222A TTC33 MPRIP AACS BOLA1 NRL
TULP4 MAST2 CIAPIN1 DGKQ CENPU ELK3 ORC6 KIAA2013 EIF5A2 PIMREG NMD3 SGSM3 MICU3 ZSCAN12 PSME3IP1 BET1L RBM6 OSMR TMEM129 SMIM19 TRIM52 MEF2B MELK HNRNPA2B1 GK5
C19orf48P ARRDC2 NR1D2 PAXIP1 HYAL3 RPL22L1 HEXIM2 ZDHHC14 SLC25A3 NDUFB10 MEF2A SNAPIN PPOX ZFAND5 ABCB6 C1orf159 ZNF292 GDPD5 DGCR6L COX7A2L RBCK1 CLASP2 NEURL1B DDX5 TMEM45A
SEMA7A EIF3K MERTK KLC3 PSMF1 REPS2 UBQLN1 SMAGP SEMA4B DVL3 TAF15 RFXAP GLO1 TIMM17A CBX6 ZNF181 CARINH MFGE8 NQO1 DTD2 PSMC5 ARPC2 HSPBAP1 BCAP29 TIMM44
CCDC15 GRHL1 IL6ST ANKRD12 CFAP97 CANX DYRK4 RNF157 MAGEF1 CELF1 ELP1 MRPS14 ATP6V0B METTL22 COG3 IQCC ZNF48 ATP7B SLC10A4 CAPN5 PIM1 BLCAP RASL11B CRAT SINHCAF
HGH1 FECH PRSS27 LMF1 CBX3 UBE2E1 EFCAB13 SLC35A4 C4orf46 HPS3 SDF4 COA7 RAD21 FRS2 TAOK3 E2F7 RAP2B SNU13 TMEM131L SLC10A7 POU4F1 HSD17B6 STON1 PTPN11 PABIR1
DRC4 SNX17 FYTTD1 BCDIN3D SYT5 JKAMP MIOS SPEN BICD1 NPW CEP85 KANSL2 CRELD1 EHD1 CDC40 NIT2 RIMOC1 CAND1 COPS6 INTS9 CTCF BTBD1 LEPR DOCK8 TP53INP2
PNMA1 PRXL2B PRSS50 SUMO1 LRRC45 SETD1B EIF3B RNF215 CPSF1 RSBN1 SLC15A4 SEZ6L2 MAP2K5 RAB32 CTTNBP2 ADSS2 ATG13 CUL5 MADCAM1 CFAP69 NT5DC2 DDI2 WDR31 CCDC88B FAM241A
CAMSAP1 VPS16 TAX1BP3 WDR87 SLX4IP SARS2 CYBC1 LRRC56 CCDC159 FBL POLR2I HSPA9 SAMD4A VCPKMT PCSK9 MRPS16 RNH1 SCN8A SAXO2 ACTN4 RAB11FIP5 HIBADH PODXL UBE4B PITPNC1
RHOG EXOG GOLGA1 RUNX2 MYH10 FZD8 NMT2 PAK1 ERBB3 BTG3 PLOD3 WDHD1 VWDE PYROXD1 PIAS1 ALG11 PRKAA1 BCKDK STK4 BAIAP2L1 CEP250 KDM3A AFP BIRC5 PDS5A
PTPDC1 ZNF282 GOT2 WAS EFR3B DORIP1 ZFAT CCDC86 CADPS2 PET117 TAPBP TSPAN31 DGKZ TRIOBP ZFP91-CNTF FBXO34 VANGL1 YIPF2 DYNC2I1 C1GALT1C1 CNBP CREBBP EEF1D TCOF1 MICAL2
SKIL DCLRE1B SLC29A2 CBX4 MTERF3 AMZ2 ILK DNASE2 E2F4 EME2 RAB4A CRTC2 ARF6 ZNF319 HDAC10 TSN PGS1 DCAF17 NIPSNAP2 TMEM116 IL5RA PCED1B DDX31 STX12 PDLIM7
CTXN1 TSTD3P TPST1 FAM20B GCSH KCNJ6 SPIN4 SMC1A JADE1 MKNK2 SAP130 RRP9 EIF4G1 DNAJB1 TEX261 HPS1 FEM1A UCK2 XPO1 CEP112 RNASEH2C PREB TLCD4-RWDD3 TLR5 MIPOL1
PITPNM2 NOC3L ANXA11 TMED2 SLC35E4 ACYP1 FNDC3A ST7L TFAM ZNF83 TGFBRAP1 TXNRD2 GKAP1 ANKRD23 ACSL4 PROSER1 CFAP184 VTI1B BUD31 NOP56 CERS6 PPP1R35 SPG11 SRRT HMMR
PLOD1 FAM227A KCTD21 NPC2 NUP37 BTG2 LRP5 THNSL1 RASA2 CSNK1A1 COX5A THOP1 USP40 PRKN ZNF555 AIMP2 MDM4 ARL6IP6 LPXN DDX19A ZNF696 CCNK SRCIN1 VSTM4 COMMD3-BMI1
RPL7 SH3GL3 USP47 MORN1 POLR1F ZNF318 TADA3 SPTAN1 RANBP9 INTS11 TMEM52 ARHGAP29 ENGASE ALYREF CCDC88C RAVER1 RCAN3 KANSL3 PHF23 GPR146 ZNF646 TAOK2 ALG9 FZD9 GALE
C9 FAM3A NFKBIZ EML5 MYBL2 INAFM2 SLC19A1 HYOU1 COMMD2 PRPF40B TEC FAM89A CYSTM1 CCSER2 MTR COA1 CYP20A1 ASXL2 SYK OTUD7B PIK3R1 KCNQ4 RABL2A XPR1 TRAF5
CD2AP CHST12 KMT5C AP4E1 OPN3 SHROOM1 A1BG CDC6 PARP4 ZBTB7A GTF3A TMEM128 ERMP1 PSMG4 TP53INP1 MAP4K2 VAT1 LAMP2 PARP10 RRP12 VPS26C GBA2 WSB2 ZNF705A CISH
RUNDC3A TRAPPC12 THAP1 FAM133B PANX2 SERAC1 VAC14 SUSD3 ANKRD63 BCL3 SEL1L3 PLAG1 PACRGL ALDH4A1 PIGO CMTR2 PHF3 FRAT1 TWSG1 SEC61A1 POLE2 OGFOD3 CCNG1 MAGI3 MPHOSPH9
LMF2 THOC6 COQ9 SMS ZNF232 CDK8 DIS3L2 UCK1 LHX4 ZNF165 NUBP2 APC SEC31A ZFPM1 ING5 SP4 MANBAL NAA40 CYP4V2 BTG4 MRPL51 DUSP8 BLOC1S6 ELF1 ZNF93
MRPL21 SLC35D1 CCDC50 KANSL1L MSN LYRM1 PRDX6 ADGRG7 DIPK2A SEPTIN11 FOXP1 ICMT ZDHHC17 BRWD1 ANO7 PPP5D1P CAMK2G RARA TUBB6 B3GNT5 PDPR NDE1 GNS RNF217 PLCB3
RABGGTA FBXO42 PTPRCAP TMED4 FAM193A LGALS3 QTGAL SRXN1 SHISA7 WDR18 SEC61B PHF8 MZT1 PCGF5 TRIM13 PPP1R12B GMPR NAPA RITA1 TMED3 VWA7 DNAJC24 EPHB4 ARPC5L SSH1
NLN GMPPB TLE3 USP22 GK TSPAN7 FAM43A TMEM123 DENND6A TAF1D MLLT10 STIP1 TUBB3 HMGN4 UFSP1 MFN2 MSH3 NELFE KLF15 ESYT2 PTDSS2 SMTN ZNF496 CCNB1 L2HGDH
TIMM10 C18orf32 YTHDF2 YIF1A MIS18A SNX25 GNAS FCRLB HAUS2 KLHL2 CSRNP2 BAZ1B RPS12 PDE3B BIVM ZNF326 GGT7 EXOSC5 YY1 PHTF1 STARD3NL CCL24 KATNIP RNF130 FLOT1
GRSF1 ATP6AP1 OSER1 NUDT17 MRPL15 ACTR3C COMTD1 TMEM97 KDM2A RABGEF1 CDK5R1 BROX KCTD18 DNAAF3 LPCAT1 ITGB1 PLD6 DUSP18 F2RL3 KCNMB4 SH2D3A GLOD4 RASGEF1C POU2F1 TOMM6
SUN2 NUS1 DPP8 AP2M1 SUGP1 PFDN2 UBE2I IRF2 TMEM175 PRKAR2B ISG15 TSTD2 PLXNB2 YY1AP1 H2BC11 FANCE HDLBP CASZ1 EID1 SIPA1 FBXL5 VAMP4 HMG20B EIF1AX SCRN2
MEIS1 GPHRB NRBP2 ANKS3 RAC3 FRY ZBTB39 LRRC8D CHMP5 MLLT1 LRTOMT MSH5 JMY RLIM HSF1 INSIG1 CCDC7 RCC2 PSMD12 SYP NECAP2 CALM3 BRSK1 SLK CCDC107
RCAN1 COQ10A TIGAR DDX54 CENPN RELT TMCO1 RNF169 GNG3 WRAP73 PDF PSMD14 SLC35B2 PACS1 XPO4 LTBP4 ATXN1 COX4I1 SDK1 RCHY1 ZNF787 SLC24A1 PLPBP CDC50A LRRC61
STN1 FBXL9P AGA ADIPOR2 AGRN ALG6 ZNF664 SURF2 PHAF1 STIMATE-MUSTN1 PROSER2 IER3 TNKS2 EVI2B HIPK3 IBA57 TMOD2 H2BC21 CAPN12 PEAK1 ANXA4 CHCHD7 SH3BGR NFE2L1 PMAIP1
LRP3 PRELID1 MEMO1 CLPTM1L EHMT1 YPEL2 CBR1 ALKBH4 CCDC69 KDM4B LTO1 VPS72 ADGRB3 VSIG10 TERF1 RFC1 C8orf58 KCNH1 ZNF410 RNF167 ITGB4 TMX4 TBC1D14 PFDN4 H2BC15
EHD2 FOXD3 ZMAT3 ACTL6B ALKBH6 PANX1 EAPP TBCEL DIDO1 FBXL14 ASPHD1 TAF11 INPP5A TOP1 PPP4C PPP2R2D WDR83 ABHD14B RPL13A VPS37B ARPP19 NUDT16 HAUS4 CASK CCDC34
MRPL18 RFLNA SLC35F5 GFY LTBP1 NAA16 KLF2 TATDN3 ZNF581 ALDH5A1 CARD9 ARF5 NCOA4 ADAT3 ACP5 CCDC124 KLHL18 TMCO6 TMEM185B FBXO30 RTRAF GTF3C2 ANAPC4 PAK4 KCTD15
RIF1 KATNAL2 POLH DNTTIP2 HDAC4 PRKAB2 ADM2 CCDC92 RAB7A EXOSC8 BAG3 IDH3A NCKIPSD LIFR NELFCD CLTB BTD ATAD5 SUMO2 TUBB2A INTS15 SLC25A25 PMS2 NUP62 MTF2
KIF1C FKBP7 SAP30 ZNF706 PROKR1 IDH2 CCDC97 SSU72 SNAI1 KCTD9 HESX1 PRKAR2A MUTYH CHMP3 RPUSD1 DCAF11 MFAP3 FTL FAM219A ZMIZ2 PTDSS1 ZDHHC24 DMGDH HMGB1 MVK
NCK2 CACYBP CTSD HACD2 SLC30A4 SEPHS1 PPAN TSPAN15 NAGLU IRF6 TTC13 ITPR2 ACAP2 GLUD1 GLYR1 ANLN SNF8 PHF11 ETFA TMEM179 THAP8 RAB11FIP4 TK1 EIF4G2 EARS2
TMEM14B GNA13 LAPTM4B SYF2 APC2 FLII DTX2 GOLGA4 HDDC3 FAM227B SLC17A5 NUF2 FKBP15 MRPS18B DMD ESPN TBC1D2 CERS1 ZBTB33 GZMM MAF1 QSOX1 BTNL9 CDCA8 TRIM35
KCNJ2 POLA2 MANF SGPP1 APBB1 UBL3 H2BC5 CRAMP1 SMARCA2 MGAT4B YDJC TMEM43 CIB2 CHMP1A DOCK7 AGO2 NDUFC1 POFUT1 SNRPD2 FOXN2 ACAA2 NAPG AKAP7 RCOR3 EIF4ENIF1
ROMO1 URGCP CRTAP PITPNA LEKR1 HIPK2 IFT25 SYAP1 RGS16 B3GALNT2 TRAF4 RAB43 PREPL FBXO24 SPMIP4 WASHC2C C19orf25 ATG16L1 TOR2A ANKFY1 VCF1 PIAS3 SLC35B1 WRAP53 TTLL11
XTBD1 NHERF2 DAB2 PDXK NDOR1 ABAT SLC9D1 APLP1 TM2D3 ELMO3 TRAJ23 ARPC4-TTLL3 PGBD5 STARD5 ENPP3 RAPGEF1 ADD1 NIPA2 MPV17L2 CENPO PIM3 SDHAF1 MT1X MAEA CCT7
MIER2 PSMA7 SCN5A S100A11 ZNRF2 NHLRC3 TAF9 SOS1 DEF6 CCN1 MCMBP SBDS ATF7IP TXLNG IQCK KMT2D SAT1 ZNF580 ZNF467 MTHFD1L NT5C2 DAPK3 CCNI NAB1 ZMYND11
ZZZ3 GAL HIP1 SAMD11 WDR43 ZNF177 ATG101 RAB28 SDC4 DNAAF9 LPAR5 KXD1 RREB1 BRD3OS HECTD4 CLIC4 LUC7L3 NUCB2 ELOVL3 MINDY1 TMED8 TANGO6 GCK MRPL16 LEPROTL1
ABCC4 RUNX1 RASA3 PKN1 PPP6R2 PPM1L HDAC2 B4GALT1 CORO2A EIF2B5 TTLL5 STK40 GTF2H2C NDUFAF6 SLC44A1 PPP2R3B SLC49A4 LPCAT3 TIMM29 MPST MFSD2B ETFRF1 XRCC1 SNX27 EPHX3
APOBEC3D ACADVL RBM33 UBE2E2 NFX1 NBEAL1 MAP2 EZH1 ITPR1 ZNF280C TRUB2 RPS19BP1 NT5C SMIM10L1 MAPK6 ZSWIM6 PIK3AP1 SPRYD3 ATP2B1 GARRE1 SFSWAP RGS9BP RB1 F12 MANEA
CCPG1 SOCS2 BLOC1S1 PRR5 TMEM203 ANKRD46 PGBD1 FIBCD1 ECI1 CUL3 SPPL2A MNS1 DNAJC1 CPT1C SERBP1 GCAT C11orf68 CYP26A1 TTC21B CENPV MFSD8 FMNL2 KLHL23 UBE2D2 NRAS
ATP6V0C ASF1B ORC1 NOP14 EXOC7 PGK1 MTMR12 PCBP2 DLC1 SLC35C1 RAPH1 MIPEP LDLRAP1 SETD3 TMF1 HERC3 RANBP1 PGAM1 SFMBT2 AHCY PINK1 ZNF620 TRIAP1 SNX8 HERC4
CTNS SLC43A1 FIS1 PRKCE ZKSCAN2 APP DISC1 PBLD EIF2B1 TIMM21 TBC1D13 NDUFB5 FKBP1A TCF4 EEPD1 GTPBP6 ATAD2 CTNNB1 PI16 SAMD5 SPHK2 GRB10 MAP4K3 NUP50 FLNC
RNF14 OGDHL EIF2D NACC1 SAXO1 RECQL4 DDIT3 KRT10-AS1 IFT54 SEMA3F STARD7 TTLL4 TTPAL METTL2B PRR14L SMYD3 RHOF DNAL1 TMEM259 SRBD1 WDR38 FZD5 LYAR FBXO7 PTPN9
TWF1 CDH24 PIGW ZNF622 ORC3 VRK2 SMDT1 NKPD1 BSDC1 ERFL SHOC2 GATA6 IRS2 WTAP RNF126 RFC2 CIC R3HDM2 RGCC ST3GAL5 MAPK1IP1L ZNF236 TRIM28 PSCA ORAI2
CHTF8 AK1 CNGA4 SERHL2 DUSP22 ANKZF1 EPHX1 SF3A2 STAMBP TMEM14C TANGO2 ANAPC2 WDR37 SZT2 C2orf92 ARL5A ABCB9 TMEM9B DPYD ABTB2 PRMT7 SPRED1 MFAP3L EXD1 BMP2K
TP53RK MICAL1 TPM4 RANBP2 REXO1 RFNG PCIF1 CNIH1 PXYLP1 MOB1A ELAVL3 CREB3 GON7 CYLD PLAAT5 KAT6A ACHE DBR1 WDR20 IKBKB GET4 TMEM179B SORBS3 EXT1 FUCA1
GALNT12 NOXO1 TJP2 HIRA ATOX1 MDC1 SIX5 FYCO1 MINDY4 BCL2L1 CSAD CDC42EP3 SLC35F3 GNPAT STUB1 RNGTT GRK6 OTUD3 DNAAF11 KCNB1 SLC25A6 UEVLD CSRP2 PLEKHH1 ZNF692
ALAD LRRC58 MYADM BPHL WRNIP1 RAPGEF6 SLC25A11 NAA38 ATL1 CRCP PAN2 SLC6A19 MAPT EFEMP2 ARIH2OS RCBTB1 TSPAN9 JUNB BOLA3 USP8 SLC17A7 UBE2F-SCLY RHOT2 FGF22 FMC1
CRYM ACRBP GALNT11 VCF2 IL18RAP STK10 SZRD1 ACTG1 DUSP14 WASF2 TRAF3 FKBP2 SSB RALGAPA2 CHLSN ACBD5 TGIF2-RAB5IF CBX7 AEBP2 GEMIN6 ST20 MED15 GPATCH8 ROBO3 TTC23
STPG1 KATNA1 HNRNPLL NRF1 DGKA IMMP2L SYCE3 MYD88 AKT3 BAD RHCE NFYB PTH2R ARRDC4 EHBP1 ZNF672 SCAMP4 GLRX5 MOB3B CERCAM KCNT1 ATP6V1C1 MDK DUSP28 CBL
PCNA ATF5 DIO1 CDAN1 CAP1 SRGAP3 INO80C RARS2 NQO2 PHF1 GNPTG PGF WASF1 SGSH ZNF160 CPAMD8 CD164 EEF1G ADGRA2 RILPL2 SCG5 PHF19 RER1 ZNF213 NAT10
TLK2 NPAS1 SUCLG2 LMNB2 FRG1 ANKH CEP76 LRRC71 ASCC3 ADO WDR12 RAB3D ARMC2 FAM120A SUCLA2 LANCL2 ETFB ATRIP RFXANK NAALADL2 SMARCD2 TTC21A MAP1B PPP1R14A PTPRE
CNST APRT GHRL NXPH3 IL9R MLYCD IFNAR2 KLHL17 JAGN1 ZXDC RAB3IP INCA1 LARP4B GLB1L MCEE NIT1 CENPT CSPP1 STMP1 TMEM145 HLF MED31 SERINC3 CC2D1B RRAGC
HOXC9 SCRIB RAD23A SLC7A5 OST4 CEMIP2 C15orf61 OSBPL5 AGBL4 MRPL10 ASPNAT CRLF1 UBE2N KIF14 ATRN BTBD3 PIR PRPF8 SIK2 CFAP99 TONSL EWSR1 PLXNA3 GDF15 NFU1
ATOSB ASS1 ADAM19 PRDM1 DSG2 PITHD1 SFXN1 TPD52 ERLIN1 OTUD5 CCDC18 VAMP3 UBE2G2 PTPRB FOXA1 IL27RA REEP2 USPL1 SLC35H1 TEFM SEC24A PHF7 KIF21A LRRC8E IER2
GAS2L1 HOOK2 PSRC1 POMP GNAZ GNG7 FHOD3 BNIP3 KCTD17 PRKD2 GMDS CHMP1B DDX59 AKIP1 ANKLE2 CAPG ATP6V0E1 GADD45A EMC2 IRF3 SNX10 BLTP2 SEC61A2 PIN1 SEC63
VAMP7 SMIM10L2A MIIP PPM1E SHC4 SLC25A1 PPP2CB WFS1 TFB2M MAN2A1 NUDT6 XRN2 CMC1 POGLUT2 URB1 GALNT10 GOLGA7 CDK4 SMIM1 PPCDC PPFIA4 RPL3L PAK2 IL10RA MBD5
STKLD1 NUDT1 NT5C3B NR2C2 DHFR NPM3 PSMA1 RRM2B FBXO2 EIF4A2 HK2 NSD2 WHR1 RAB1A ABHD16A TNNT1 FNDC3B ZEB2 HASPIN XYLB LRRC46 ABCG2 UBXN2B ZNF75D SLF2
MTIF3 CCDC136 ULBP3 SPIN1 C1orf35 JAK2 PDZD11 MAN1C1 NAA50 MAP4K1 CHMP2A MTMR14 CHIC2 DCAF5 UBXN10 FBXL18 METTL13 TGIF1 SLC26A6 TACC1 ERG28 PLEKHJ1 CLDND1 KCTD14 HARS2
CDKL3 TOR1B SUPT4H1 GCFC2 SEPTIN5 SBF1 CCDC68 RPAP2 MAP2K7 SENP3-EIF4A1 SSR3 PPRC1 CCT4 ISCU ZFP36L2 CEP95 HNRNPU SLC35G1 ZC3H7A TRAP1 ARAP1 HS1BP3 COL16A1 CRACR2B WNK1
RCC1 ARHGEF25 MRPL34 AKT1 ITCH ANKRD37 PRKACA EMILIN2 LRRC37A3 HAND2 PSMG3 TOMM20L ARAP3 DBNL CBFA2T3 DEPDC4 GGA2 TIGD2 CDKN2C RAP2A KDELR1 FBXO33 RASGRP2 PHC2 DLL1
SLC20A2 BHLHE40 PAQR8 HAGHL TIPE1 ZNF768 BACE2 DOT1L RWDD2A MBD1 KIAA1586 SMAD2 FUBP3 SPINT1 SLC5A6 DECR1 ITSN2 NFATC2 RPL8 ERBIN ADCK5 TRNT1 GTF2H3 SYNPO PKMYT1
GTF3C1 PABIR2 ARHGEF12 TNRC6B SMG1 MED16 OAS3 MXD1 RRAS2 IKZF4 NDST2 KLHDC4 EIF1B VWA8 CEND1 SDHA RHBDD3 PSMD8 ZNF296 CEMIP CNP INKA1 PPTC7 ZCCHC7 GRPEL1
TNRC6A BATF3 NOC2L TMEM69 INKA2 APLP2 STARD8 HS3ST3A1 TRIM7 ZNF879 RERE ZBTB18 RPL5 IGSF11 SYT7 C16orf95 COCH HBP1 SRPRB QSOX2 PCGF6 NCOA7 SLC7A6 ACBD3 HTRA2
RUVBL2 CHD4 URI1 ZFYVE28 SNRPC PNCK ERC1 DDX55 DBF4 ETV4 RNPEPL1 JMJD8 TIGD3 KLHDC2 ZNF747 ZDHHC23 DTNB DNAJC25-GNG10 SLC37A3 C19orf73 CTDP1 LRFN4 DMTN ATXN1L CHD1L
HYKK GAA APOBEC3C MBLAC2 SYCP2 NOD1 ARHGAP12 ZNF250 ZNF106 UGCG PIGL TCEANC MST1 ASIC4 HSPG2 SNRNP25 ZNF805 BMP6 NRIP1 HBQ1 MTG2 PCDH9 PIK3CB TTC23L NDEL1
SLC25A19 TMEM25 RPAP3 AGFG2 RPL6 ATPAF1 TYRO3 IGF2R EP400P1 CDC25B CDC45 ZNF624 COX18 MBNL1 EFCAB11 METAP2 PIGA ERFE NLK MILR1 PAFAH1B3 ATP2A1 ZNF329 YWHAZ CARD10
UBE2Z PRICKLE3 PCCB GTF3C5 HSPA4 ASPSCR1 MSI2 POLD4 RPS14 KRT79 MMP15 KIF19 SLMAP TFG NLE1 BOD1 MAPK8IP1 NCBP1 CBARP GADD45G FAM8A1 SVIP ARHGEF6 MAK16 PGGHG
PIM2 CRELD2 SUSD4 ERF EMX1 CHST11 SLC67A2 FOXM1 C12orf76 MRFAP1 NHSL3 PRKX NFYA IDNK DTD1 METTL9 CAMTA1 MRPL53 AGL STAT5B TMEM62 LMLN KISS1R CAPN15 HNRNPUL2-BSCL2
NFATC1 F2R AMPD2 IARS2 ZMYM4 TIMCC DENND10 TOR1A ADNP DIMT1 CGGBP1 EDEM3 AIM2 FBXW8 CNNM4 DCUN1D2 VPS13B RRP1 KDM2B CHAF1A RPL39 HIGD1A GNPNAT1 TEX264 SKP2
SCAPER TOP3B SAE1 IGBP1 RPP25L SLC27A1 ARFGAP3 DPY30 DNAJC7 SYNRG EPB42 ORMDL1 SACK1E GAREM1 GMPPA TSLIG3A C1GALT1C1L KRIT1 PLD2 CCDC62 LAMP1 VPS45 MAP2K2 ALS2 SKA1
ARHGAP5 CLK3 CXADR CRIPAK SRRD LEF1 PNPLA6 GBX2 MYO5A SNX2 PNRC1 SLC26A2 ZNF654 BIN1 FHIP1B TGDS ZNF346 FHIP2A KPTN SLC35F2 RBM34 CDADC1 SYNGR2 HERC1 SNX9
PHETA1 HSPA14 TC2N ZNF846 NIPSNAP3A AMIGO2 ABHD13 CCND2 SNAPC3 NEURL1 IL15RA NOP9 LRRC14 GDF11 POLM RNF38 C1orf56 TAOK1 POP7 COPS7A PPP1R12C ANKRD50 RBKS ZNF510 RBM17
ROGDI ARL2BP POMT1 TTC9C RPS28 PIK3R3 CENPH PSKH1 LARP4 ATP6V1B2 BBS12 ERO1A PDE7A GSKIP DUSP23 SNTB2 TRPC4AP RNFT1 MYG1 NOCT TFRC CLDN23 SETX SAR1B DNASE1L1
FDFT1 PTMA NIPBL RAB35 PEDS1 KPNA2 LIMCH1 HEXD RPL13 ZNF23 MRNIP MRPS31 KLHL22 TCAF2C PRR7 PSMC4 BCKDHA PTPN18 DNAJC6 PHF2 TLE2 JAK1 VEGFB RASGRP1 POLR2A
FAM76A DACT1 AMACR NUP214 TELO2 CPOX ZBTB35 OSBPL8 ANGEL1 SLC20A1 VPS28 SNPH SNX3 TASOR2 SSNA1 CD151 LUZP1 TRIM69 CCNA2 PDHA1 RTL6 CPNE5 TTC27 IL4I1 HYI
PLIN2 FZD1 EMP3 C2orf69 RNF6 TFDP1 PRC1 CERS2 NRGN TRAPPC3 LZTS2 CEP135 NKIRAS2 MISO1 RBM20 GPHN KIF2A DDX19B TMBIM1 RAB23 FGGY FAM131A AK3 TRMT1L UBAP2L
BRSK2 DRG2 HEXB AK6 DDIT4 GPR75 TSSC4 GRINA ACKR2 BBS2 WDR19 DAO VMP1 GSTO2 CUL4B DHRS3 SLC25A22 PUS7L ZNF25 ADK FTSJ3 MYORG PCID2 LURAP1 CTNNAL1
SENP3 EGLN2 MAP3K10 SLC1A4 EFCAB12 USP10 TMEM237 EHHADH NCOA1 EHBP1L1 ZNF764 RNF11 KLHL11 OSBPL7 SYCN CDR2L PHGDH TAP2 NADSYN1 SLC12A6 PDLIM5 MORF4L1 SPESP1 UBOX5 SCO1
DNM1L PDCD4 ING1 BMPR1A SUGT1 ATP6V1G1 MICAL3 GAPDH ANXA5 RELA TBCC CNOT6 SARS1 CEP57L1 STAT1 VMAC MOB3A KLHL8 BMP1 FAM107B SLCO4A1 GAMT SH3BGRL2 NOS3 MKS1
DYNC1LI2 RUFY2 ROR2 UBE2L6 COQ5 ZNHIT1 SGMS1 FAM171A1 CYFIP2 CDK16 NANOS1 GDF5 PDE8A P3H4 KCNIP2 CCAR2 NEK7 CNOT4 SLC39A4 RPLP1 NPC1 RABEP2 FGFR2 BRME1 TOP1MT
TBL1XR1 DENND2B MSRB1 ACLY MRPL33 EIF3G ELF2 KIAA0753 HDAC6 ANXA6 ARHGEF17 RNF24 POMT2 MTX1 C11orf96 SLC35G6 METTL21A MAPDA CPPED1 TOB2 FGD6 PRKAB1 ENHO TMEM134 FASN
STT3B OBSCN-AS1 FDX1 SUSD6 ZHX1-C8orf76 VEGFA CPD SLC38A1 IQCN IVNS1ABP KCTD5 GGH ZNF707 PPP1R37 NUDT8 HS3ST3B1 NDUFAF4 PPP2R5C PITPNM1 HNRNPH1 RGS12 TPT1 GPR180 KLHL26 ORMDL3
CCRL2 UNC79 WRN TADA1 HMGCR ATP2A3 KDM5A FXR2 LBH RBL1 TAB2 WDR27 TAFAZZIN TAB1 LMNB1 KCNK5 TPR RILPL1 SMIM14 ZFTA MPHOSPH8 FNIP2 SPAST AFF1 NOTUM
ENTPD8 PRXL2C LAMTOR2 ELP5 MIER1 CHST10 CAPRIN1 TMEM219 SORD OCA2 ARID3C RIBC1 RPL10A TRIP6 ID1 METTL8 LRBA HSPA1L LSM14B HINT3 GTF2H4 LSS RDH10 LYSMD2 ATAD2B
TMEM127 MGAT3 HPF1 H2AC12 ZNF575 RELB SMARCAD1 DMTF1 POLR3H THUMPD2 RWDD3 MYCBP2 MAEL NR4A3 NF2 SIRT6 SERPINI1 NR2C2AP NCR3LG1 H2AC7 C6orf47 ZMYND8 ARSD ATF7-NPFF TSPAN5
PEX12 TNFRSF1B SAMD13 ST6GALNAC4 NCOA5 ACTN2 C19orf44 USF2 SCAMP2 ADD2 TLN1 YIF1B HIC1 RPA1 SGIP1 ADARB1 ELOVL1 RGS5 SUV39H2 CHTOP IRAK1 ENTPD3 VPS4A ZNF451 TEAD2
ADSL RPL26 CDK14 CSGALNACT2 CAMKK1 CZIB TRAM1 ATP8A1 GSS WDR81 EXTL2 AHCTF1 MRPL20 PDCD6 CKLF SMIM13 HSP90AA1 DNAJC10 LRAT NNT NUP85 PDLIM1 ARF4 HEXIM1 DLST
PRAF2 PALB2 C21orf58 NSMCE2 KLHL5 NAV2 ARL8B TM9SF2 RUFY3 MTLN LRRC24 DST ZBTB5 TRAPPC11 GOLM2 NRBF2 ATP8B3 DNM1 PCBD2 ZNF770 ZNF217 TMEM91 TMC8 PATZ1 HABP4
VPS9D1 SNUPN MROH1 AK4 FEM1C ACAP3 USP18 TYW5 PHRF1 HSPA1B RPS6KA3 PLEKHF2 TMEM184B ZNF816 BBLN DNAJA1 ZC3H11D SON TIMELESS PRDM15 HADHA LSM5 INTS3 SKIC2 AP5S1
CHMP4C SERP1 CDC42EP2 CIB1 SPDYC DNAJB9 HPN AFDN RAB4B NAP1L4 MIR9-1HG SGTB GULP1 ATG4B RWDD2B DENR SLC27A4 SCNN1G BCL7B CFAP68 TOLLIP LEMD3 RCN2 PPP1R3G GNA11
LSM4 ACSS2 VARS2 HAUS1 PELI1 RASSF8 CBX8 SRSF11 HMGB2 RIPK1 ITPRIPL2 CIPC SLC39A13 EML3 UBA6 DONSON YJU2 DDX3X HELZ CAPN10 TCTN1 UNC13A INSRR TOPBP1 CRYBG3
RPA3 MEN1 ACD GOLGA8A IFNGR2 MRM2 TRPS1 DAP ATXN10 PGBD2 ARC PDPK1 NMNAT1 C1orf52 SIPA1L3 C1orf174 ST3GAL2 GINS4 ACTR8 RPS2 PXK FGD4 SACK1D ABCB10 CSTB
PFN1 TDP2 STK26 BARHL1 CPSF7 PGRMC2 HM13 ARHGEF40 OAZ1 AP3D1 ARL5B ILKAP HUWE1 TYMS ADTRP SKIC3 BCAR3 AFF4 UBTD2 ATP13A1 SLC2A3 DENND1A PRDM2 ZCWPW2 ATP5PF
TMEM63A MBD2 THYN1 DTYMK PPIL3 CHP1 SPSB2 CES2 EFCAB5 HOXB5 TRIR ZNF77 RPS17 SOX12 DNM2 HSPA4L OGA PIGX HLCS EIF2B4 EBPL DSC2 CFAP119 PPIL6 RBM12
MARCKS C14orf39 MYO1C PJA2 LRIF1 SOCS5 POLDIP2 SLC9A2 PFKFB4 RASSF1 RNPS1 CDC37L1 SLC25A13 SPR APH1B DSN1 ZNF529 ANXA2R MBOAT7 IL40 GPC1 NHSL1 TCIRG1 ZNF616 TMEM39A
ANK1 MMUT KDF1 SYS1-DBNDD2 SSBP2 NOL7 VLDLR ACTN1 RP2 UVSSA MAPRE3 GOLIM4 SH2B1 ZNF497 DNAJB12 ZNHIT2 P2RX6 D2HGDH EMC1 CRYL1 CLCN4 SLC25A29 EPS8L2 PKM ZSCAN26
ANAPC5 CCNL2 C1orf53 FBXO48 TAF5L PPP1CC NT5DC1 SYS1 SERPINB6 TSC22D1 CASTOR1 PELI3 EIF4EBP3 DBI ESYT1 SMG6 TXLNA CTBS MAML2 HEYL ZNF669 ILRUN SRF IGF2BP3 PCYOX1
TNFRSF6B HIGD2B CTDNEP1 DYNC1LI1 SGO2 EHD4 PHOSPHO2 ARL2 TRMT2A MYB STK38 UFD1 MCM4 ODAD1 MAP3K2 TBL1X ATP6V1A TNFRSF13C DPH1 C10orf143 EI24 CD19 SMC5 STIM2 DMBX1
NADK2 IGFLR1 PDGFA ZNF607 NOL10 TMSB4X PLPPR2 CRADD WWTR1 HTATIP2 NR1H2 DLGAP4 ZNF594 CUL1 RNASEH1 DCP1A SS18L1 SF1 UBE2D1 RYBP RAF1 SPG21 BLTP3B LHPP SIRAL2
HNRNPD MRPL3 FOXN3 NARS2 PLEKHH2 STX11 FLVCR1 SLC35A3 GLMN PALS2 GALK2 SOX7 LIN9 RABEPK RCN1 ZSWIM5 RNF213 TRIM24 TMEM263 APIP MYRIP NSFL1C ETV6 MPG EIF3M
AGAP3 LSM7 RCOR2 CREG2 USP42 VPS29 SLC41A3 ZYG11A GTF2A2 BAP1 LIAT1 NME6 DNAJC25 SPECC1 SLC2A8 USP53 OVCA2 GGA1 AVL9 YES1 ADRA2C TXNDC15 TRMT112 PRPF18 NALF1
ARMC7 LRRFIP1 TSGA10 CTC1 GCLM MAPRE2 MCM5 HSF2 H1-0 SND1 TTC4 EMC9 PNMT NCAPH2 PIP4K2B IL11 MAPK9 TPD52L2 PLEKHN1 DPH7 RAB24 GRK2 TUBGCP3 PCBP1 CSNK1D
HMGN1 CCDC169 KLHDC7B CXCL2 SLC26A8 KLC1 PEDS1-UBE2V1 NFIX STX18 CTNNA1 CYB561 POLR2M MYL12B PURA CYB5D2 MRAP2 CCDC93 EXOC5 HADH CHPT1 ADAMTS14 NKIRAS1 ASNS MCUR1 PRDX3
GABRE RASGEF1B TMEM87B WDR47 FARP2 SCLT1 FAM168B AUH WDFY3 YWHAQ NSMAF MARCKSL1 GGACT IP6K1 FA2H PMS1 ARV1 CLBA1 NFATC3 RPL15 POC1B FAM86C1P GRB2 NUP98 ETS2
RSRC1 ARHGAP21 SAT2 ZDHHC2 SNRPD3 WWOX BRD9 UMAD1 ZMYND12 RNF227 FANCI FGFR1OP2 TOR3A ZNF487 MRPL17 TSLIG3C REL FAM50A ME1 UGGT2 CCNO SNRPD1 IRGQ UBC RHOV
C9orf40 SLC25A30 IL13RA1 SLC35E2A MED10 OSTM1 TIRAP GLT8D1 ETHE1 ANAPC10 C8orf88 POLR3E ENKUR ACTN3 PRPF6 RUNX1T1 FBXW5 ZNF449 CEP170 SRP9 FAM217B PTPA BCL2 PHKG2 CCDC150
MARF1 TRAPPC5 MFSD6 CCNQ VAV2 MEAK7 HIBCH ARVCF PRKD3 PSME4 LYSET CYTH1 TRIM47 DVL1 CHCT1 TMEM165 IDE NLGN2 RTL10 COA8 SLC27A5 FAM220A LSM8 TRIO DOP1B
PIP4P1 C3orf86P GTPBP10 ZBTB14 CHAF1B COTL1 RBM14 ADCY3 TICAM1 KCNC3 CRB1 EIF2AK1 OGG1 MAPK14 COA5 OTUD7A ABCA3 CFAP20DC SFI1 TNFRSF12A ITGB5 IL18R1 CISD2 MAFG EIF2AK4
MBD4 SH2D6 RAB2A PPM1D NT5C3A ATP5F1D GPLD1 TNNC1 SP8 MAFF NDUFA11 RRP7A TPD52L1 PHF21A ECH1 G6PD ARHGAP42 RWDD1 MS4A2 SPG7 HSPB1 FOXJ3 KASH5 CEP295 SS18L2
MAP4K4 NHERF1 FAM124B AKR1D1 DUSP10 SLC35B4 NPHS1 ATP5MC2 ZBED8L MISP3 LCLAT1 ERVK3-1 DECR2 YTHDF3 NSUN2 UTS2B PLEC TMEM92 HLA-DMA ZNF281 G3BP2 PJVK CELSR3 GPR37 CCNG2
CBLL1 SECISBP2 TSR1 HBEGF ARID1A EPB41L4B COPS9 C1RL CBLN1 B3GLCT USP37 ASPH RPP14 PACRG ACTR5 SSBP4 AURKAIP1 DUSP16 TXNDC11 SMC3 GAB2 GYPB ST3GAL1 C10orf53 CIRBP
INAFM1 P4HA2 DHTKD1 EXTL3 GALNT18 LRP6 TMEM79 MTSS2 FBXO11 RAVER2 MARVELD2 EGFL7 ACVR1 E2F2 CCDC102A VPS33A KIF1B SLC9A8 RENBP CAPNS1 KNDC1 MRPS12 CTSH ACP1 FAHD1
HTT C21orf91 NSMCE4A CCT2 SCO2 POGK TAF6L PCBD1 SMIM20 MEGF9 DLG1 GSTO1 VMA12 WDR76 MCL1 DCLRE1A PHYH REEP5 PPARGC1B COMMD6 PBRM1 MTERF2 BAMBI ATP1B3 TXN
CTPS1 LRP5L TNIK SPAG7 YARS1 CNGA1 SRSF4 H1-10 FUT4 ANKHD1-EIF4EBP3 SLC43A3 ATP11A RAC1 GRIK4 FKBPL CHPF2 RILP TJP3 HSF2BP AP3M1 AP1B1 TSNAX-DISC1 ZNF627 PIP4P2 BICRA
HECTD3 SNRPG CCDC88A LZIC SLC22A4 CABIN1 PARN ZNF333 KMT2B CCNF TIGD7 RHBDF1 CCP110 SRD5A1 MFSD12 NDUFS6 PARP2 EIF5B KMT2E GLIS1 IRF1 TRIM37 ATXN2L AP3S2 BRK1
ST13 DCAF6 SYPL1 SRSF5 SLC33A1 PWWP3A LSM11 ZNF263 NR3C2 AHCYL1 PPP1R2 DGCR2 LPIN2 TNNI3 GABARAPL2 USP36 GRAMD4 ALG1 SF3B6 ZNF12 E2F3 CCDC25 ZNF821 CDKN2D HPS6
HAT1 KIFC2 ZFAND3 NCOR2 UAP1 DEAF1 ATXN7L3 POLR1C PERP FBXO44 POFUT4 PYURF YAE1 CD63 GP1BB ARL2-SNX15 OCRL HPRT1 DYNC2I2 TUBG1 NPRL3 GTPBP2 RGS2 TKT SURF1
MED13 MAP2K3 GMPS DRC10 PRKDC UBALD1 MFSD11 CST3 ZNF180 GALNT2 BLOC1S4 RUNDC1 TMEM143 NPAT PIK3C2A RUBCN C11orf91 PTRH1 ATP6V0A1 FKBP8 PRPF40A RSAD1 NEDD4 PIPOX RPUSD4
NXT1 KLF1 ZCCHC24 PSMG1 ALG13 BTG1 SNAPC2 TFR2 TCF25 ZNF546 NFIB ATP6AP1L EPB41L1 UQCRH H2AC21 LPGAT1 DRC5 MRPL38 NSD1 DPY19L1 CCNT2 AREG SET STON2 TKFC
FOXRED1 LARP1 DDAH2 CIAO1 HIVEP1 G6PC3 BCLAF1 DNLZ PTGFRN HP1BP3 WWP2 HAUS3 ZNF354A GSTP1 NDUFV2 HDAC5 VPS8 TMEM255B TMEM247 CLCN6 MAP1A CTCFL FRMD8 PRAME FUZ
